Organism: Mus musculus
Source: miEAA, GO Annotations indirect mature

microRNAs (12):
mmu-miR-362-5p, mmu-miR-9-5p, mmu-miR-297a-5p, mmu-miR-3112-5p, mmu-miR-5098, mmu-miR-466c-3p, mmu-let-7b-5p, mmu-miR-17-5p, mmu-miR-425-5p, mmu-miR-466b-3p, mmu-miR-466p-3p, mmu-miR-376c-3p

microRNA set: epicardium-derived cardiac endothelial cell differentiation (GO:0003349)
